alkylglycerol kinase activity
Sus scrofa, Gene Ontology annotations

Catalysis of the reaction: 1-alkyl-sn-glycerol + ATP = 1-alkyl-sn-glycerol 3-phosphate + ADP + 2 H+.

Identifier: GO:0047649
Parent terms: is a kinase activity; is a phosphotransferase activity, alcohol group as acceptor
Aspect: molecular function
Evidence codes: IEA electronic annotation

Genes annotated directly (3):
- DGKA (diacylglycerol kinase alpha): enables, IEA
- DGKZ (diacylglycerol kinase zeta): enables, IEA
- DGKQ (diacylglycerol kinase theta): enables, IEA
